# TG(20:3(5Z,8Z,11Z)/22:5(4Z,7Z,10Z,13Z,16Z)/18:3(9Z,12Z,15Z))

Organism: Homo sapiens
Source: Harmonizome dataset HMDB Metabolites of Enzymes
Set type: metabolite
Association: protein-metabolite associations by manual literature curation
Measurement: association by literature curation

Genes (34):
- MOGAT1 (monoacylglycerol O-acyltransferase 1)
- APOA1 (apolipoprotein A1)
- APOE (apolipoprotein E)
- CPT1A (carnitine palmitoyltransferase 1A)
- APOB (apolipoprotein B)
- LIPF (lipase F, gastric type)
- APOC3 (apolipoprotein C3)
- MOGAT3 (monoacylglycerol O-acyltransferase 3)
- PNLIP (pancreatic lipase)
- MGLL (monoglyceride lipase)
- MTTP (microsomal triglyceride transfer protein)
- APOA5 (apolipoprotein A5)
- PNLIPRP1 (pancreatic lipase related protein 1)
- SLC27A1 (solute carrier family 27 member 1)
- PNLIPRP2 (pancreatic lipase related protein 2 (gene/pseudogene))
- CD36 (CD36 molecule (CD36 blood group))
- DGAT1 (diacylglycerol O-acyltransferase 1)
- MOGAT2 (monoacylglycerol O-acyltransferase 2)
- CEL (carboxyl ester lipase)
- APOA4 (apolipoprotein A4)
- LPL (lipoprotein lipase)
- P4HB (prolyl 4-hydroxylase subunit beta)
- LIPE (lipase E, hormone sensitive type)
- LIPA (lipase A, lysosomal acid type)
- CPT2 (carnitine palmitoyltransferase 2)
- CES1 (carboxylesterase 1)
- DGAT2 (diacylglycerol O-acyltransferase 2)
- PNPLA3 (patatin like domain 3, 1-acylglycerol-3-phosphate O-acyltransferase)
- CPT1B (carnitine palmitoyltransferase 1B)
- PLB1 (phospholipase B1)
- LIPG (lipase G, endothelial type)
- CETP (cholesteryl ester transfer protein)
- LIPC (lipase C, hepatic type)
- PNPLA4 (patatin like domain 4, phospholipase and triacylglycerol lipase)

Link: http://www.hmdb.ca/metabolites/HMDB51276
